Organism: Candidozyma auris
Source: Gene Ontology annotations
Aspect: cellular component
Evidence codes: IEA electronic annotation

Genes annotated directly (1):
- B9J08_000696: part of, IEA

GO term: polyprenyl diphosphate synthase complex
A complex that possesses polyprenyl diphosphate synthase activity involved in the synthesis of the isoprenoid chain of ubiquinone whose length varies between organisms.
Identifier: GO:0032476
Parent terms: is a transferase complex
